Organism: Drosophila melanogaster
Source: Gene Ontology annotations
Aspect: cellular component
Evidence codes: TAS traceable author statement

Genes annotated directly (2):
- Cnep1r1 (CTD nuclear envelope phosphatase 1 regulatory subunit 1): part of, TAS PMID:34313336
- Dd (Dullard): part of, TAS PMID:34313336

Further genes annotated to more specific terms (31):
CanA-14F, CanA1, CanB, CanB2, CG2104, CG32568, CG3626, CG4733, CG8509, Cnep1r2, flfl, flw, Gbs-70E, Gbs-76A, mts, Pdp, PNUTS, Pp1-13C, Pp1-87B, Pp1-Y1, Pp1alpha-96A, Pp2A-29B, Pp2B-14D, Pp4-19C, PPP1R15,
PPP4R2r, Ptpa, Tap42, tws, wdb, wrd

GO term: protein serine/threonine phosphatase complex
A complex, normally consisting of a catalytic and a regulatory subunit, which catalyzes the removal of a phosphate group from a serine or threonine residue of a protein.
Identifier: GO:0008287
Parent terms: is a phosphatase complex
Child terms with annotated genes: protein phosphatase type 2A complex (11); protein phosphatase type 1 complex (9); calcineurin complex (5); protein phosphatase 4 complex (3); pyruvate dehydrogenase (lipoamide) phosphatase complex (2); Nem1-Spo7 phosphatase complex (3)
